Gene list: PMC8709578-elife-69843-supp4.xlsx-ERα ChIP-seq HSF1 common-Unnamed 5 HSF1
Species: Homo sapiens
Database: Enrichr library Rummagene transcription factors
Study: PMC8709578
Set type: gene sets mined from supplementary tables of open-access papers
Resource: https://rummagene.com/

Genes (272):
ABCB4, ABCC1, ABHD11, ADAMTSL3, ADCY9, ADORA3, ADRM1, AKAP1, ALDH3B1, ALDOA, AMZ1, ANXA9, AOPEP, APBB2, ARFGEF2, ARHGAP24, ARHGEF10L, ARRB1, ARSG, ASAP3, ASB13, ATG13, ATP1A1, ATXN7L2, ATXN7L3B,
AXIN1, AXIN2, B3GALNT1, BPTF, BRPF1, BSX, BTRC, CABLES1, CACNG4, CALML5, CAMTA1, CAP2, CAV2, CCDC138, CD47, CDH1, CDH18, CDHR3, CDKL4, CERS2, CHGA, CHRNA9, CITED4, CNNM4, COPS8,
CORO2A, CPT1A, CROCC, CST6, CTBP2, CTSD, CTSH, CUEDC1, CYB561, DICER1, DNAJB6, E2F6, EAPP, EDC4, EEIG1, EGR3, ELF3, EMP2, EMX1, EN1, EOLA1, EOLA2, ERG28, ERH, EXOSC8,
FBXW10, FBXW10B, FCGR2A, FGF3, FOXC1, FUT1, FXR1, GADD45B, GAPVD1, GATA4, GNA14, GNRH1, GPR37L1, GPRC5A, GRAMD1A, GRAP, GRAPL, GREB1, GRHL2, GSE1, GSG1, HDGFL3, HEPHL1, HES1, HSPB1,
ICOS, ICOSLG, IGFBP4, IP6K3, IRF2BPL, JARID2, KCNK5, KDM3B, KIAA0586, KICS2, KIF21A, KLF4, KLHL35, KRR1, KRT18, KRT8, KRT80, LAMA3, LAPTM4A, LHX4, LLGL2, LOXL1, LRATD2, LRRC37A, LRRC37A2,
LRRC37A3, LRRC37B, LYRM1, LYZL1, LYZL2, MAP3K8, MAPKAP1, MESP2, METRNL, MIDEAS, MLPH, MMP17, MORF4L1, MPP7, MRC2, MREG, MSI2, MTSS2, MUC1, MYBPC1, MYO15B, MYOF, N4BP3, NAIF1, NANS,
NCOR2, NOXRED1, NRXN3, NYAP2, ODF1, OR6B2, OR6B3, P2RY2, PABPC1, PABPC3, PADI3, PAX9, PCTP, PKIA, PLEKHG6, PLOD2, PNPLA7, POLG2, POU1F1, PPP1R37, PREX1, PRKAG2, PRKCE, PRLH, PROSER2,
PSCA, PSMA6, PSMC3, PSMC5, RAB15, RALGAPA2, RCOR3, REM2, RET, REV1, RHOB, RIN2, RPE, RPEL1, RPS26, RPS26P11, RSBN1, RUNX2, RXRA, RYBP, SBNO2, SCARB1, SETD1A, SIGLEC15, SIPA1L3,
SLC1A2, SLC25A19, SLC38A1, SMAD7, SMARCD2, SMTNL2, SNTB1, SOX3, SOX8, SPOPL, SPPL2A, SPRED2, SPTBN2, SPTSSB, SRSF3, ST3GAL4, STARD13, STN1, SUCNR1, SULT1A1, SULT1A2, SULT1A3, SULT1A4, SULT2B1, SURF4,
SWI5, SYT12, SYT8, TBC1D16, TBKBP1, TFAP2C, TFF1, TGFA, TIAM1, TIMCC, TIMM29, TMEM11, TMEM184A, TMEM94, TMPRSS4, TNFSF8, TNS1, TOB1, TPBG, TPD52L1, TRIM25, TRIM33, TRPS1, TSC1, TSHZ2,
UBE2H, UBE2Z, UPK3A, VAMP3, VPS13B, VPS9D1, WDR74, WDR93, WFIKKN2, WWC1, WWP1, XRCC3, YBEY, YPEL2, ZBTB7B, ZDHHC7, ZFAT, ZFHX3, ZFP36L1, ZHX2, ZNF408, ZNF768
